GO term: iron ion binding
Species: Pseudomonas aeruginosa PAO1
Database: Gene Ontology annotations
Description: Binding to an iron (Fe) ion.
Identifier: GO:0005506
Synonyms: iron binding
Parent terms: is a transition metal ion binding
Child terms with annotated genes: ferrous iron binding (9); ferric iron binding (9)
Aspect: molecular function
Evidence codes: IBA biological aspect of ancestor; IDA direct assay; IEA electronic annotation; ISS sequence or structural similarity

Genes annotated directly (7):
- acnA (aconitate hydratase): enables, ISS PMID:12486059
- bfrA (bacterioferritin): enables, IDA PMID:21574546; IBA; IEA
- bfrB (bacterioferritin): enables, IDA PMID:20067302; IBA; IEA
- nrdB (ribonucleotide-diphosphate reductase subunit beta): enables, IDA PMID:16829681
- PA0665 (iron-sulfur cluster insertion protein ErpA): enables, IBA; IEA
- PA2602 (hypothetical protein): enables, IDA PMID:26272617; IEA
- PA4880 (bacterioferritin): enables, IBA

Genes annotated directly: enables, IEA (58):
- PA1673 (bacteriohemerythrin)
- rubA2 (rubredoxin)
- PA0310 (hypothetical protein)
- PA1600 (cytochrome C)
- napA (nitrate reductase catalytic subunit)
- ispG
- phhA (phenylalanine 4-monooxygenase)
- gbcA (protein GbcA)
- PA4619 (cytochrome C)
- hmgA (homogentisate 1,2-dioxygenase)
- PA4883 (hypothetical protein)
- hutI (imidazolonepropionase)
- catA (catechol 1,2-dioxygenase)
- PA1933 (hydroxylase large subunit)
- PA1218 (hypothetical protein)
- PA0702 (hypothetical protein)
- cc4 (cytochrome C4)
- nirM (cytochrome C-551)
- rubA1 (rubredoxin)
- PA1897 (hypothetical protein)
- PA2482 (cytochrome C)
- PA0541 (hypothetical protein)
- antA (anthranilate dioxygenase large subunit)
- PA5491 (cytochrome)
- PA2475 (cytochrome P450)
- bioB (biotin synthase)
- PA3331 (cytochrome P450)
- cycB (cytochrome C5)
- nuoB (NADH-quinone oxidoreductase subunit B)
- pcaH (protocatechuate 3,4-dioxygenase subunit beta)
- rlmD
- xylX (toluate 1,2-dioxygenase subunit alpha)
- PA4191 (iron/ascorbate oxidoreductase)
- nuoI (NADH-quinone oxidoreductase subunit I)
- ccoP1 (cytochrome C oxidase cbb3-type subunit CcoP)
- PA4621 (oxidoreductase)
- iscU (scaffold protein)
- PA0147 (oxidoreductase)
- PA5328 (mono-heme cytochrome C)
- PA2083 (ring-hydroxylating dioxygenase subunit)
- PA4928 (hypothetical protein)
- PA2266 (cytochrome C)
- PA1894 (hypothetical protein)
- pcaG (protocatechuate 3,4-dioxygenase subunit alpha)
- PA5148 (hypothetical protein)
- PA3306 (hypothetical protein)
- pvcD (paerucumarin biosynthesis protein PvcD)
- xdhA (xanthine dehydrogenase)
- PA1847 (Fe/S biogenesis protein NfuA)
- PA3679 (hypothetical protein)
- PA5275 (frataxin-like protein)
- pqqE (coenzyme PQQ synthesis protein E)
- PA2452
- PA4515 (hydroxylase)
- PA1684 (acireductone dioxygenase)
- gcp (tRNA N6-adenosine threonylcarbamoyltransferase)
- xdhB (xanthine dehydrogenase)
- vanA (vanillate O-demethylase oxygenase)

Further genes annotated to more specific terms (6):
hpcB, fur, PA3808, PA2839, fdhE, PA0962
